GO term: type 3 melanocortin receptor binding
Species: Rattus norvegicus
Database: Gene Ontology annotations
Description: Binding to a type 3 melanocortin receptor.
Identifier: GO:0031781
Parent terms: is a melanocortin receptor binding
Aspect: molecular function
Evidence codes: IBA biological aspect of ancestor; IEA electronic annotation; ISO sequence orthology

Genes annotated directly (4):
- Asip (agouti signaling protein): enables, ISO
- Mrap (melanocortin 2 receptor accessory protein): enables, IBA; ISO
- Mrap2 (melanocortin 2 receptor accessory protein 2): enables, IBA; IEA; ISO
- Pomc (proopiomelanocortin): enables, ISO
